# absent blastopore

Organism: Xenopus laevis
Source: Xenbase phenotype annotations

Absence of blastopore.

Genes whose perturbation gives this phenotype (5):
- daam1.S (dishevelled associated activator of morphogenesis 1 S homeolog): morpholino injection PMID:25480917
- vangl2.L (VANGL planar cell polarity protein 2 L homeolog): morpholino injection PMID:25480917
- fus.S (FUS RNA binding protein S homeolog): morpholino injection PMID:22713872
- vangl2.S (VANGL planar cell polarity protein 2 S homeolog): morpholino injection PMID:25480917
- daam1.L (dishevelled associated activator of morphogenesis 1 L homeolog): morpholino injection PMID:25480917

Identifier: XPO:0103269
Synonyms: missing blastopore
